# positive regulation of mRNA processing

Organism: Homo sapiens
Source: Harmonizome dataset GO Biological Process Annotations 2023
Set type: biological process
Association: gene-biological process associations from curated gene annotations
Measurement: association by literature curation

Any process that activates or increases the frequency, rate or extent of mRNA processing. (Gene Ontology, GO_0050685)

Genes (29):
- CELF3 (CUGBP Elav-like family member 3)
- CIRBP (cold inducible RNA binding protein)
- WDR77 (WD repeat domain 77)
- NUCLEOLIN (nucleolin multifunctional protein)
- PRDX6 (peroxiredoxin 6)
- RBMY1F (RNA binding motif protein Y-linked family 1 member F)
- RBMY1A1 (RNA binding motif protein Y-linked family 1 member A1)
- DAZAP1 (DAZ associated protein 1)
- NUP98 (nucleoporin 98 and 96 precursor)
- CELF4 (CUGBP Elav-like family member 4)
- TRA2A (transformer 2 alpha homolog)
- NCBP2 (nuclear cap binding protein subunit 2)
- RBMXL1 (RBMX like 1)
- RBMY1E (RNA binding motif protein Y-linked family 1 member E)
- CLNS1A (chloride nucleotide-sensitive channel 1A)
- RBM3 (RNA binding motif protein 3)
- PRMT5 (protein arginine methyltransferase 5)
- THRAP3 (thyroid hormone receptor associated protein 3)
- DHX36 (DEAH-box helicase 36)
- SNW1 (SNW domain containing 1)
- TRA2B (transformer 2 beta homolog)
- SF3B4 (splicing factor 3b subunit 4)
- RBMY1B (RNA binding motif protein Y-linked family 1 member B)
- STH (saitohin)
- LEO1 (LEO1 component of Paf1/RNA polymerase II complex)
- PEX2 (peroxisomal biogenesis factor 2)
- RBMX (RNA binding motif protein X-linked)
- CDC73 (cell division cycle 73)
- NCBP1 (nuclear cap binding protein subunit 1)

Link: http://amigo.geneontology.org/amigo/term/GO_0050685
